Set: HP_STATUS_EPILEPTICUS
Species: Homo sapiens
Database: MSigDB 2026.2.Hs, Human Phenotype Ontology
Description: Status epilepticus. Status epilepticus is a type of prolonged seizure resulting either from the failure of the mechanisms responsible for seizure termination or from the initiation of mechanisms which lead to abnormally prolonged seizures (after time point t1). It is a condition that can have long-term consequences (after time point t2), including neuronal death, neuronal injury, and alteration of neuronal networks, depending on the type and duration of seizures. [HPO_CONTRIBUTOR:jalbers, https://orcid.org/0000-0002-1735-8178, PMID:26336950, PMID:28276060]
Exact source: HP:0002133

Members (231):
PACS2, TRAK1, GOSR2, ATXN10, COQ2, ATP6V0A2, HCCS, UPB1, KCNMA1, MAST3, IQSEC1, AGO1, PIGS, PRODH, TLR3, TSC2, RNU4ATAC, HNRNPU, TWNK, CARS2, ASAH1, SCN9A, FH, ATP1A3, ODC1,
TBCK, GRIN2D, ATP5PO, GRIN2B, APTX, CDKN1B, FGF13, CACNA1A, GRIA3, SZT2, ST3GAL5, SCN2A, DEPDC5, NUS1, TBC1D24, SMARCAL1, PDSS2, IFNG, NTRK2, GRM7, COX10, KCNC2, SLC1A3, GPRC5B, COQ8A,
TEFM, CTSD, DIS3L2, KCNH5, DNM1L, SCN8A, EEF1A2, CACNA2D1, MT-TL2, ARV1, STXBP1, ACTL6B, DALRD3, DTYMK, VPS51, ATP1A1, BCL10, PARS2, MEN1, ARX, CCDC88A, SCN3A, MLC1, SLC2A1, NOTCH3,
AP3B2, NEXMIF, FZR1, GABRA2, CHD2, PIK3CA, EHMT1, SLC38A3, DHCR24, WDR4, ATP1A2, VAMP2, ELFN1, TIMM50, KCNA2, GRIA4, NECAP1, SLC1A2, STX1B, DEAF1, CARS1, FGF12, UFSP2, PSAP, SCN1B,
SYNJ1, RHOBTB2, CELF2, RNU2-2, CILK1, CDK19, SMARCA2, PGM2L1, UQCC2, TICAM1, ALDH5A1, NHLRC1, BRAT1, SCN1A, SON, AQP4, NDUFA8, CRELD1, UNC93B1, KIF11, TRAF3, PRRT2, TMEM63B, KCNQ2, FIG4,
FBXO28, NDUFA6, CLTC, FDXR, FOXG1, PLPBP, STRADA, COX7B, ALDH7A1, KCNQ3, PPP3CA, TRAPPC2L, AARS1, POLG, SLC25A12, IARS2, CACNB4, CYFIP2, CNTNAP2, CLCN2, ADGRV1, LMNB2, KCNT1, PCDH19, GABRG2,
KLHL20, ABCC8, UBA5, PIGA, OPA1, MICU1, EFHC1, UCP2, CDKN2B, ZFHX3, CAD, GRIN2A, KCNJ11, PNPO, GABRD, MECP2, WWOX, SATB1, TANGO2, CACNA1E, ECE1, GABRA5, RFC4, GLYCTK, COG8,
RNU6ATAC, GET4, PUM1, GRIN1, KCNB1, AMACR, MDGA2, GNB1, CPA6, TBC1D20, GPAA1, PEX5, BSCL2, UNC13A, YWHAG, ADORA2A, SLC19A3, SLC13A5, EPM2A, PPP2R5C, MTOR, AKT3, TBK1, NDUFB11, CACNA1B,
SLC12A5, RRM2B, ITPA, SYNGAP1, NARS2, LGI1, HEPACAM, HCN1, GABRA1, JRK, MRM2, GABBR2, GABRB2, PET100, ALDH4A1, UGGT1, SLC32A1, TSC1, KCTD7, DNM1, CLN6, ATP6V1A, QARS1, CNKSR2, EEFSEC,
PDE2A, NFU1, VARS1, JKAMP, SVBP, DHDDS
